# Nfia (nuclear factor I/A) (part 4 of 4)

Organism: Mus musculus
Source: UniBind robust binding sites
Method: ChIP-seq peaks with a well-placed motif match, within 1000 bases of a transcription start site; from most of the collection's experiments

Genes with a site, most supported first, continued:
B230307C23Rik, ENSMUSG00000116838, Gm41517, 3300005D01Rik, Synj2, Tulp4, Dynlt1a, Dynlt1c, Fndc1, Rnaset2a, Gm49673, Prr18, Pde10a, Prkn, Pacrg, Smoc2, Thbs2, Pdcd2, Gm6712, Ppp2r1a, Gm49761, Zfp51, Gm49691, Gm50433, Zfp947,
Zfp994, ENSMUSG00000098164, 6330415G19Rik, Zfp13, Grep1, Prss21, ENSMUSG00000117488, Prss30, Nherf2, Zfp598, Igfals, Mapk8ip3, Tmem204, Uqcc4, Sox8, Cerox1, Prr35, Capn15, 1700022N22Rik, Rab11fip3, Decr2, Pgap6, Fam234a, ENSMUSG00000118107, Gm50274,
Crebrf, Gm20468, Ggnbp1, Gm50295, Gm26724, Nudt3, Gm49741, Snrpc, Taf11, Anks1, Rpl10a, Gm49889, Rab44, Rnf8, ENSMUSG00000098374, ENSMUSG00000117376, Cmtr1, Gm50016, Rsph1, Slc37a1, ENSMUSG00000118295, Wdr4, Gm50103, ENSMUSG00000013562, Cbs,
2310015A16Rik, Hsf2bp, Rrp1b, Adamts10, Tapbp, B3galt4, Rps18, Vps52, Agpat1, Ppt2, Gm20460, Tnxb, C4b, C4a, Neu1, Hspa1b, Ddah2, Mir6973a, Ddx39b, Gm22589, Mir6975, H2-D1, Sfta2, Ier3, Flot1,
Mdc1, Gnl1, Prr3, Gm20447, ENSMUSG00000101932, Gm20391, Polr1has, Polr1h, Gabbr1, Or2h2, Or2h1, ENSMUSG00000092340, Or1o3, H2-M3, Ptchd4, Rcan2, Nfkbie, Polh, Xpo5, Polr1c, Yipf3, Dlk2, Dnph1, Ptk7, Cul7,
Rpl7l1, Tbcc, Mrps10, Gm20517, Bysl, Med20, Tfeb, Nfya, Oard1, Daam2, Plcl2, Kat2b, Zfp119b, Chaf1a, Sema6b, Mir7b, A230051N06Rik, Uhrf1, Fut4-ps1, Alkbh7, Gtf2f1, ENSMUSG00000109739, Tubb4a, C3, Trip10,
Gm46575, Man2a1, Rab31, Ppp4r1, Twsg1, Ptprm, Gm36201, Arhgap28, Epb41l3, Zbtb14, ENSMUSG00000117069, Akain1, ENSMUSG00000096988, Emilin2, Smchd1, Spdya, Spdyaos, Wdr43, ENSMUSG00000117637, Togaram2, Gm15641, Gm50020, Crim1, ENSMUSG00000117648, Vit,
Rmdn2, Gm49984, Thumpd2, ENSMUSG00000117509, Pkdcc, ENSMUSG00000117442, Gm49967, Six2, Pigf, Cript, ENSMUSG00000117486, Msh2, Gm50040, Crem, Gm6225, Zeb1, ENSMUSG00000063087, ENSMUSG00000103138, Mir1893, Gm28529, Colec12, Gm50079, Snrpd1, Mib1, Mir133a-1,
Ankrd29, ENSMUSG00000099663, Ttc39c, ENSMUSG00000117536, Rnf138, Mapre2, Zscan30, Zfp24, Fhod3, ENSMUSG00000054745, Pik3c3, Proc, ENSMUSG00000097363, Epb41l4a, Pkd2l2, Brd8, Kif20a, Cdc23, Fam53c, Paip2, Gm50163, Spata24, Gm50318, Dnajc18, Wdr55,
Gm38182, Diaph1, Fgf1, Prelid2, Lars1, Mcc, A930012L18Rik, Ythdc2, Fem1c, Ap3s1, Atg12, Sema6a, Dtwd2, Gm16283, ENSMUSG00000086600, Hsd17b4, Snx24, Csnk1g3, Phax, Aldh7a1, 2210409D07Rik, Chsy3, Arsi, Camk2a, Pdgfrb,
Slc26a2, Ppargc1b, Mir145a, Gm9949, Adrb2, Spink13, Txnl1, Wdr7, Gm50109, Nars1, Gm50354, Gm50353, ENSMUSG00000118163, Gnal, Chmp1b, Gm50169, Mppe1, Cidea, B430212C06Rik, 4930503L19Rik, Stard6, Poli, Mex3c, Ska1, Cfap53,
F830208F22Rik, Nfatc1, Sall3, Zfp236, Gm10524, 4930445N18Rik, Zfp407, Tesmin, Aldh3b3, Aldh3b2, Pitpnm1, Aip, Clcf1, ENSMUSG00000117873, Syt12, Rce1, Rbm4b, Peli3, Cd248, Klc2, ENSMUSG00000117710, Sart1, ENSMUSG00000117959, Drap1, AI837181,
Mus81, ENSMUSG00000117966, Rela, Sipa1, Gm50315, Kcnk7, Slc25a45, Dpf2, Gm42067, Cdc42ep2, Capn1, Tm7sf2, Sac3d1, Arl2, Nrxn2, Gm14965, Prdx5, Trmt112, Plcb3, Dnajc4, Mark2, Atl3, Stx5a, Mir6992, Taf6l,
Bscl2, Eef1g, Fads2, Fen1, Tmem258, Stx3, ENSMUSG00000086213, Zfp91, Lpxn, Gm44505, Gnaq, ENSMUSG00000046388, Gcnt1, Ostf1, Nmrk1, Carnmt1, Tmc1, Ptar1, Gm50300, Tjp2, Fxn, Dmrt2, 2610016A17Rik, Pum3, Rps15a-ps2,
Ric1, A930007I19Rik, Gldc, Lipn, Acta2, A830019P07Rik, Ankrd1, Hectd2, Kif11, Ffar4, Rbp4, Lgi1, Slc35g1, Pdlim1, Aldh18a1, Gm27042, Ccnj, Zfp518a, Mir8092, Mms19, Ubtd1, Dnmbp, Lzts2, Kazald1, ENSMUSG00000100417,
Kcnip2, Fbxl15, Trim8, As3mt, Gm50431, H1f11-ps, Stn1, ENSMUSG00000097636, Pdcd4, Habp2, Casp7, Ccdc186, 4930449E18Rik, ENSMUSG00000043623, Fam204a, Fam171a1, Dclre1c, Suv39h2, Fam107b, Frmd4a, Sephs1, ENSMUSG00000062319, Atp5f1c, Kin, Gm13296,
Mindy3, Rsu1, Gm13270, Hacd1, Commd3, Arhgap21, Gm13375, Abi1, Pnpla7, Mrpl41, Gm13387, Man1b1, Dpp7, Clic3, Paxx, Tmem141, Kcnt1, Lhx3, Gpsm1, Snapc4, Gm13563, Surf2, Surf1, Adamtsl2, Brd3os,
Gm25541, Gm13421, Col5a1, ENSMUSG00000085766, Ak8, Spaca9, Ntng2, 6530402F18Rik, Gm13402, Dync2i2, Endog, Nup188, Dolk, ENSMUSG00000075416, Gpr107, D330023K18Rik, Fubp3, Qrfp, Lcn2, Eeig1, Pip5kl1, ENSMUSG00000075405, Tor2a, Ralgps1, Zbtb34,
ENSMUSG00000083233, Gapvd1, Psmd5, Traf1, ENSMUSG00000081421, Strbp, Nr6a1, Rpl35, Zeb2, Orc4, Mbd5, Epc2, Lypd6, Mmadhc, Gm13483, Gm28639, Arl5a, A430018G15Rik, Fmnl2, Arl6ip6, Prpf40a, Gm14035, Acvr1c, Upp2, Tank,
Gca, Fign, Ttc21b, Stk39, Cybrd1, Hat1, ENSMUSG00000085439, Sp3os, Ola1, Chrna1, ENSMUSG00000086813, Agps, Ift70b, ENSMUSG00000105724, Cwc22, Gm14469, Itga4, Dnajc10, Zc3h15, Fam171b, Zswim2, ENSMUSG00000097187, Slc43a3, Slc39a13, Pacsin3,
ENSMUSG00000087018, Phf21a, ENSMUSG00000081730, Mir7000, Cry2, Mir7222, Chst1, Tspan18, Ext2, Fjx1, Gm13872, Gm13869, Elf5, Cd59a, A930018P22Rik, Platr14, Cstf3, Rcn1, Gm14014, Mpped2, Lgr4, Nop10, Slc12a6, ENSMUSG00000096764, Gm22676,
ENSMUSG00000085448, Gm28183, Gpr176, Bmf, Knstrn, Rpusd2, Mga, Pla2g4f, Tmem87a, Ganc, Zfp106, Cdan1, Tmem62, ENSMUSG00000105465, Tubgcp4, Golm2, Gm14019, Spg11, Shf, Gatm, Sqor, Sema6d, ENSMUSG00000086416, Dut, Cep152,
Trpm7, Itpripl1, Snrnp200, 1810024B03Rik, Stard7, ENSMUSG00000103957, Mtln, Zc3h6, Gm10762, Polr1b, Sirpa, Snrpb, Ebf4, Ddrgk1, Cenpb, Ap5s1, ENSMUSG00000086831, Rassf2, Gm14052, Tmem230, Shld1, Gm36967, ENSMUSG00000085504, ENSMUSG00000085640, Ism1,
ENSMUSG00000085071, Gm14070, Polr3f, Dzank1, Slc24a3, Thbd, Gzf1, Cstdc2, Cst3, Gm38221, Zfp442, Gins1, Psmf1, Srxn1, Tpx2, Pdrg1, Asxl1, 2500004C02Rik, Commd7, Mapre1, 1700003F12Rik, Itch, Gm15557, Cep250, Ergic3,
6430550D23Rik, Rbm39, Cnbd2, Scand1, Aar2, Dlgap4, 4930405A21Rik, Myl9, Ghrh, Blcap, Mir7685, Gm25187, Adig, Top1, Zhx3, Lpin3, L3mbtl1, R3hdml, Ada, Matn4, Rbpjl, Dbndd2, ENSMUSG00000083740, Pcif1, Slc12a5,
Ncoa5, Cdh22, Trp53rka, Slc2a10, ENSMUSG00000085274, Zmynd8, Prex1, Slc9a8, Ube2v1, Gm52960, ENSMUSG00000087648, Pmepa1, Pmepa1os, Rab22a, Ppp4r1l-ps, Atp5f1e, ENSMUSG00000078872, Ppp1r3d, Fam217b, Psma7, Ss18l1, Hrh3, Adrm1, Cables2, Ogfr,
Ythdf1, Zgpat, Arfrp1, Zbtb46, Uckl1, Pkia, Zfand1, E2f5, Pde7a, Cp, Gm29137, Gm37136, Tnfsf10, Mir3092, Rpl22l1, ENSMUSG00000103827, Sec62, ENSMUSG00000097786, Prkci, Zmat3, Gnb4, Fxr1, Gm43077, Gm42692, ENSMUSG00000083388,
Ccna2, Bbs7, Spry1, Gm42922, Gm43821, ENSMUSG00000089520, Plk4, Abhd18, 6430590A07Rik, ENSMUSG00000106000, Gm6069, Pcdh10, 2610316D01Rik, Gm29230, Elf2, Gm38252, Foxo1, Exosc8, Alg5, Rfxap, Spart, Tm4sf1, ENSMUSG00000083538, Commd2, ENSMUSG00000106553,
Med12l, Gm43570, Gm34240, Gfm1, Kpna4, B3galnt1, Nmd3, Golim4, Rapgef2, 6430573P05Rik, Gm16000, Sfrp2, Lrba, Gm37207, Etv3, Arhgef11, ENSMUSG00000093230, Prcc, Crabp2, Iqgap3, Mef2d, Sema4a, ENSMUSG00000103304, Ubqln4, Lamtor2,
Syt11, Ash1l, Dap3, Mtx1, Muc1, Krtcap2, Trim46, Efna3, Zbtb7b, Gm15417, Flad1, Kcnn3, Ltap1, Ubap2l, Gm53012, Slc27a3, S100a3, S100a8, Them4, Tdrkh, ENSMUSG00000097515, Gm42463, Psmb4, Rfx5, Zfp687,
ENSMUSG00000085956, Cdc42se1, Ecm1, Anp32e, Vps45, H2bc21, H2ac20, ENSMUSG00000106431, H3c15, Gm20632, ENSMUSG00000106587, ENSMUSG00000097299, ENSMUSG00000097539, ENSMUSG00000087610, Polr3gl, Pex11b, Gm42957, Ankrd35, Sec22b, Gm15999, Phgdh, Zfp697, ENSMUSG00000085244, Gdap2, Wdr3,
Trim45, Atp1a1, A230001M10Rik, Gm42679, Sike1, Olfml3, Gm15471, Gm29560, Gm24223, Rhoc, Cttnbp2nl, Ovgp1, Dennd2d, 2010016I18Rik, Lamtor5, Gm12499, Cyb561d1, Sort1, Gm12523, Tmem167b, Gm43097, Gm19391, Vav3, Amy1, Vcam1,
Cdc14a, Dpyd, Gm42664, Rwdd3, Tlcd4, ENSMUSG00000084674, Cnn3, A730020M07Rik, Fnbp1l, Arsj, Gm17225, Ank2, Tifa, Gm43656, Casp6, Lef1, Lef1os1, Aimp1, Tbck, Ints12, Gstcd, Tet2, Gm42567, Cxxc4, Slc39a8,
Lamtor3, Gm43689, Gm43691, Adh4, Metap1, Tspan5, Unc5c, ENSMUSG00000089737, Bmpr1b, Gbp7, Gbp2, Sh3glb1, Ifi44, Gm31739, Srsf11, Lrrc40, Gm43362, Depdc1a, Wls, Lyn, Fam110b, Gm11798, Sdcbp, Rab2a, Chd7,
Cfap418, ENSMUSG00000106355, Ints8, Tmem67, Rbm12b2, Runx1t1, Otud6b, ENSMUSG00000084408, Wwp1, Tstd3, Klhl32, Epha7, Gm11915, Map3k7, Ube2j1, 4933421O10Rik, Gabrr2, Cfap206, Rigi, Aqp7, Fam219a, Dnai1, Enho, Ccl27a, Dnajb5,
Fancg, Unc13b, Tpm2, Or13j1, Or13c7d, Dcaf10, ENSMUSG00000088892, Tmod1, Tbc1d2, Anks6, Msantd3, Cavin4, Fktn, Tal2, ENSMUSG00000084710, Rad23b, ENSMUSG00000085654, Ptpn3, Svep1, Ecpas, Gm12593, Hsdl2, Zfp37, Slc31a1, Fkbp15,
Hdhd3, Whrn, Tlr4, Cdk5rap2, ENSMUSG00000088367, Ptprd, Mpdz, Nfib, Snapc3, Bnc2, ENSMUSG00000086413, Cntln, Plin2, Mllt3, Gm12631, Gm49890, Gm12602, Elavl2, Jun, Junos, Gm12788, Atg4c, Cachd1, ENSMUSG00000083128, Pars2,
Cdcp2, Ndc1, Zyg11b, Coa7, Orc1, Prpf38a, Zfyve9, Ttc39a, Ttc39aos1, 9630013D21Rik, Spata6, Foxd2, Foxd2os, Atpaf1, Faah, Lrrc41, Uqcrh, Prdx1, Mutyh, Toe1, Gm12997, Dynlt4, Btbd19, Atp6v0b, Gm12857,
Lao1, Gm12898, Ccdc30, Scmh1, Ctps1, Cited4, Zmpste24, Gm12890, Rhbdl2, 4933427I04Rik, ENSMUSG00000086275, Mycbp, Sf3a3, Yrdc, Meaf6, Gm12932, Mrps15, Stk40, Thrap3, Ago4, Zmym4, Zmym6, Gjb4, Phc2, Trim62,
Azin2, Ak2, Sync, Zbtb8a, Marcksl1, Spocd1, Pef1, Gm26716, Taf12, Fam76a, Fgr, ENSMUSG00000089298, Map3k6, Wdtc1, Trnp1, Gpatch3, Arid1a, Pdik1l, Maco1, Rsrp1, ENSMUSG00000085002, Srrm1, Hmgcl, Asap3, Zfp46,
Zbtb40, 1700037C06Rik, Gm13001, Wnt4, Sh2d5, Pla2g5, Pla2g2e, Tmco4, Akr7a5, Slc66a1, Klhdc7a, Mir2139, Szrd1, ENSMUSG00000103366, Arhgef19, ENSMUSG00000085395, ENSMUSG00000048406, Fblim1, Slc25a34, Ddi2, Gm38074, Zfp988, Mad2l2, Draxin, Disp3,
Gm13206, Mtor, Srm, Tardbp, Casz1, Ube4bos2, ENSMUSG00000070572, Gm13067, Mir34a, Gm37795, Klhl21, Gm9768, Tas1r1, Gm13114, Ski, Faap20, Tmem52, Slc35e2, Atad3a, Atad3aos, Mxra8, Mxra8os, Fam133b, Gm43017, Steap2,
Steap1, Gm43478, Sri, Adam22, Crot, ENSMUSG00000099209, Gm37153, Dmtf1, ENSMUSG00000085352, Hgf, Cd36, Gm29254, Pmpcb, Snhg26, Hycc1, Nup42, Nos3, Cdk5, Agap3, ENSMUSG00000104190, 1700022A21Rik, Gm19088, Kmt2c, Xrcc2, Actr3b,
ENSMUSG00000105422, Gm43611, Kcnk3, ENSMUSG00000106229, Ost4, Emilin1, Preb, Slc30a3, Gm9924, Mir3473e, Fosl2, Pisd, ENSMUSG00000106654, Prr14l, Ywhah, Fam53a, ENSMUSG00000097271, Tmem129, Tacc3, Nelfa, Nicol1, Gm43457, Slc75a1, Htt, Lrpap1,
Acox3, Afap1, Cytl1, Gm40289, Zbtb49, Lyar, Rab28, Fbxl5, Gm43182, Gm42555, Tapt1, Gm42984, Ncapg, 1600023N17Rik, Slit2, 5033403H07Rik, Stim2, Rell1, Fam114a1, Mir574, Rfc1, Smim14, Gm43552, ENSMUSG00000107195, Ube2k,
N4bp2, ENSMUSG00000106978, Rbm47, Gm26725, Gm43772, Shisa3, ENSMUSG00000106947, Nipal1, Tec, Slain2, ENSMUSG00000052154, Gm15981, ENSMUSG00000106900, Gm19583, Pdgfra, Gm18345, Clock, Gm7467, Mob1b, Gm9958, Ankrd17, Rassf6, Gm43090, Ereg, Gm19610,
Gm19619, ENSMUSG00000096726, G3bp2, ENSMUSG00000088949, Naaa, Art3, Ccng2, Mrpl1, Fras1, Gm42602, Antxr2, Gm42759, Gm17092, Gpat3, ENSMUSG00000087611, Sparcl1, ENSMUSG00000097877, Pkd2, Gm26519, ENSMUSG00000099061, Gm29464, Tgfbr3, Gm43592, Rpl5, Tmem175,
Gak, Dgkq, Idua, Fgfrl1, Ankle2, ENSMUSG00000104970, Pgam5, Pole, Pxmp2, Galnt9, Chek2, Hscb, Ttc28, Srrd, Hps4, Crybb3, 2900026A02Rik, ENSMUSG00000085713, Ssh1, Alkbh2, Ung, Gltp, Tchp, Mir7028, Oasl1,
Gm13822, 2210016L21Rik, Unc119b, Cabp1, ENSMUSG00000107353, ENSMUSG00000094377, ENSMUSG00000096243, Rplp0, Cit, ENSMUSG00000086945, Vsig10, ENSMUSG00000072688, Wsb2, Gm26411, Gm10390, ENSMUSG00000080412, Ptpn11, Gm42917, Aldh2, Gm42879, Sh2b3, Ppp1cc, Gm15842, Fam216a, Gpn3,
Anapc5, Rnf34, Tmem120b, Gm43413, Psmd9, Bcl7a, ENSMUSG00000087336, Mlxip, Gm15747, Clip1, Gm42651, Gm43661, Ogfod2, ENSMUSG00000085433, Pitpnm2os2, Ddx55, Zfp664, Dhx37, Gm43752, Tmem132b, Stx2, Chchd2l2, Asl, Auts2, ENSMUSG00000106570,
Rcc1l, B230377A18Rik, Gm43372, Bud23, Dnajc30, Mlxipl, Nsun5, Hspb1, Ssc4d, Lrwd1, Alkbh4, Sh2b2, Serpine1, Slc12a9, ENSMUSG00000090873, Epo, Pcolce, Agfg2, Cnpy4, Taf6, Gpc2, Stag3, Gm43720, Pdgfa, 6330403L08Rik,
Cox19, Gm43704, Mrm2, Nudt1, Gm43037, Wipi2, BC030343, Ints15, Gm42501, Grid2ip, Lmtk2, Tecpr1, Gm43267, Ptcd1, Cpsf4, Zkscan5, Rpl21, Rasl11a, Katnal1, Gm15409, ENSMUSG00000108207, Uspl1, Mm2pr, Tex26, Gm15997,
Hsph1, Gm43690, N4bp2l1, Stard13, ENSMUSG00000097321, Bet1, Gm37883, Sgce, Peg10, Pon3, Pon2, Slc25a13, Asns, C1galt1, Gm8428, Samtor, Gm4876, Met, ENSMUSG00000099244, Iqub, Wasl, Gm22267, Zfp800, Impdh1, Hilpda,
Garin1b, Tspan33, Ahcyl2, Strip2, Smkr-ps, Mir96, Mir183, Gm14532, Tmem140, 1700065J11Rik, Ptn, Creb3l2, Zc3hav1l, Fmc1, Adck2, Tmem178b, Gm26833, Trbv12-2, Casp2, Tcaf2, Tpk1, Gm44282, Zfp777, ENSMUSG00000092928, Zfp746,
Krabd3, Gm16630, Zfp467, Igf2bp3, Pals2, Osbpl3, Spmip4, C530044C16Rik, Nfe2l3, ENSMUSG00000108145, Hoxa6, Hoxa9, Hoxa11, ENSMUSG00000086427, ENSMUSG00000098717, Tax1bp1, Gm43966, Avl9, Fkbp9, Nt5c3, Vmn1r4, Tigd2, Prdm5, ENSMUSG00000085689, Mad2l1,
Gm25260, Eif2ak3, 0610030E20Rik, Gm45051, Vamp5, Ggcx, Pole4, Mrpl53, ENSMUSG00000087578, Vax2, Vax2os, ENSMUSG00000098848, Alms1, Snrpg, A430078I02Rik, ENSMUSG00000101655, Pcbp1, 1600020E01Rik, Nfu1, Aplf, E230015B07Rik, Hmces, Gm26636, H1f10, ENSMUSG00000106591,
Gata2, Gm43999, Vmn1r50, Cfap100, Nup210, Hdac11, Tmem43, Chchd4, Gm45217, Prickle2, Adamts9, Gm43923, 4930511E03Rik, Nup50l, Tmf1, ENSMUSG00000108185, Foxp1, ENSMUSG00000088699, Gm20696, Eif4e3, Gm33201, Gxylt2, ENSMUSG00000084157, Trnt1, Sumf1,
Itpr1, Cav3, Brpf1, Gm43935, Camk1, Emc3, Fancd2, Vhl, Syn2, ENSMUSG00000097486, Mbd4, Ift122, Marchf8, Gm44957, Depp1, Rassf4, Cxcl12, Zfp637, Cacna1c, Wnt5b, Wnk1, Gm44124, Gm44260, Iqsec3, Apobec1,
Necap1, Phb2, Emg1, Atn1, Gm45234, Tpi1, Zfp384, Lpar5, Chd4, Rad51ap1, Ferry3, ENSMUSG00000107060, ENSMUSG00000076327, Tspan9, Gm44056, ENSMUSG00000107946, Olr1, Ybx3, Etv6, Gm17089, Borcs5, Gm19434, Plbd1, H4c16, Gm43969,
ENSMUSG00000072677, Sox5os3, Ccdc91, ENSMUSG00000072660, Cacng7, ENSMUSG00000107985, Rps9, Leng9, Gm15494, Ppp1r12c, Gm15873, Hspbp1, Vmn1r59, Gm45069, Zfp418, Clcn4, Mir5620, Zfp551, Zscan18, Rps5, Zfp446, Lig1, Zswim9, Bicra, Gm45510,
Prkd2, Dmwd, Dmpk, Ercc1, Ercc2, Bcam, Gm26600, Gm16174, Kcnn4, Smg9, Gsk3a, Erf, Pafah1b3, B9d2, Rab4b, Numbl, Ltbp4, Shkbp1, Fbxo17, Gm44702, Fam98c, ENSMUSG00000099098, Psmd8, Zfp790, Zfp420,
Zfp382, Alkbh6, ENSMUSG00000109049, Hspb6, Proser3, Mir9769, Cox6b1, Gpi1, Kctd15, Cep89, Faap24, Gm22203, 1600014C10Rik, Pop4, Gm28453, Zfp619, Gm33989, Zfp141, Zfp175, 1700028J19Rik, 2410002F23Rik, Gm28496, 1700008O03Rik, Med25, Fuz,
Bcl2l12, Prr12, Nosip, Prrg2, Tead2, Snrnp70, Nucb1, Dbp, Sack1e, Tmem143, Syngr4, Tsg101, Tmem86a, Gm45474, Gm14377, Ptpn5, Fancf, Gas2, Svip, Gm45054, Tm2d3, 1810008I18Rik, Chsy1, Gm10974, ENSMUSG00000109039,
Asb7, Lins1, ENSMUSG00000108345, Gm30075, A730056A06Rik, Gm44645, Slco3a1, AU020206, Det1, ENSMUSG00000108791, Mfge8, Gm45168, Gm44974, Cib1, Gdpgp1, Unc45a, Zscan2, Nmb, Platr32, Cpeb1, ENSMUSG00000109401, Mex3b, Abhd17c, ENSMUSG00000097016, ENSMUSG00000109341,
Prss23, Me3, ENSMUSG00000092071, Eed, E230029C05Rik, Rab30, ENSMUSG00000074024, Gm45200, Ddias, Prcp, Gm26862, Gm15416, Alg8, Tsku, ENSMUSG00000097974, Fam168a, Arap1, Mir139, Inppl1, Xntrpc, Rnf121, Xndc1, Stim1, Apbb1, Rpl27a,
Snora3, Tmem9b, 4930431P19Rik, Scube2, Dennd5a, Ipo7, Gm21123, Rnf141, Irag1, Zbed5-ps, Gm45614, Pde3b, 4933406I18Rik, ENSMUSG00000030664, Sox6, ENSMUSG00000108650, Pik3c2a, ENSMUSG00000108461, Arl6ip1, Syt17, Gm44652, Coq7, Rexo5, Eri2, Lyrm1,
Dcun1d3, Pdzd9, ENSMUSG00000108935, Vwa3a, Gm44661, ENSMUSG00000053081, Usp31, Gsg1l, Sh2b1, Ppp4c, Gm57854, Pagr1b, Cd2bp2, Zfp771, Dctpp1, Zfp747, Zfp764l1, Zfp689, B130055M24Rik, Fbrs, Srcap, 1700008J07Rik, Phkg2, Gm28198, Rnf40,
Cfap119, Setd1a, Gm45204, Mir3103, Rusf1, Tial1, Gm32816, Tacc2, ENSMUSG00000109225, Pstk, Bub3, Abraxas2, Ctbp2, Uros, Bccip, Mgmt, Spef1l, Mtg1, Cyp2e1, Ifitm3, Hras, Lrrc56, Pnpla2, Mir3104, Dusp8,
ENSMUSG00000109958, Lsp1, Ins2, Tspan32os, Trpm5, Gm38321, ENSMUSG00000098859, ENSMUSG00000099151, ENSMUSG00000099103, Nap1l4, Tnfrsf22, Mrgpre, Gm14376, Evi5l, Ctxn1, Cers4, Zfp958, Arglu1, Mir7654, Gm39127, 3930402G23Rik, Gm44956, Col4a1, Col4a2, Naxd,
Cars2, Mir9768, Grk1, ENSMUSG00000110278, Gm7669, Coprs, Arhgef10, Mcph1, ENSMUSG00000083218, ENSMUSG00000098476, ENSMUSG00000110574, Nek3, Slc25a15, 1810012K16Rik, Vdac3, Ikbkb, Ank1, ENSMUSG00000109237, Plekha2, ENSMUSG00000110148, Gm39147, Fgfr1, Ddhd2, Gm17484, Ash2l,
Hgsnat, Erlin2, Gm16793, Cldn23, Frg1, Cyp4v3, Tlr3, Gm45542, ENSMUSG00000084954, Snx25, Gm15634, Gm45253, Enpp6, Wwc2, Tenm3, ENSMUSG00000100706, Neil3, Spcs3, Spata4, ENSMUSG00000089708, Galntl6, Aadat, Clcn3, ENSMUSG00000045746, Gm16179,
Gm16178, Palld, Ddx60, Gm45418, Tma16, Psd3, Lpl, Atp6v1b2, Slc18a1, Zfp781a, Zfp964, Zfp866, Gm20422, Pbx4, Ndufa13, Tssk6, Yjefn3, Sugp1, Mau2, ENSMUSG00000079033, Homer3, Ell, Gdf15, Lsm4, Jund,
ENSMUSG00000080058, Rab3a, Mpv17l2, Ifi30, ENSMUSG00000110575, Ccdc124, Ankle1, Slc27a1, Unc13a, 1700030K09Rik, Slc35e1, ENSMUSG00000097000, Tmem38a, Smim7, Sin3b, Arhgap10, ENSMUSG00000097882, Gm8077, Gm8079, ENSMUSG00000094594, Rnf150, Tbc1d9, ENSMUSG00000074228, Ptger1, Pkn1,
Adgre5, D8Ertd738e, Mri1, G430095P16Rik, Gadd45gip1, Rad23a, Gcdh, ENSMUSG00000118643, Dhps, Cks1brt, Itfg1, Phkb, Siah1a, ENSMUSG00000074178, Cbln1, Gm2694, Gm27016, Heatr3, ENSMUSG00000055968, Mir7071, Brd7, Nod2, Rpgrip1l, Fto, Gm30606,
Gm15889, Nlrc5, ENSMUSG00000097194, Cpne2, Ccdc102a, Adgrg1, Katnb1, Kifc3, Csnk2a2, Got2, Cmtm3, Cmtm4, Pdp2, Ces2b, Ces2g, ENSMUSG00000110479, Cbfb, B3gnt9, Fhod1, Slc9a5, Agrp, Slc12a4, Dus2, Ddx28, Smpd3,
Terf2, Mir7075, Nfat5, Wwp2, ENSMUSG00000109868, Txnl4b, Dhx38, Dhodh, Ist1, Zfp821, Ap1g1, Cog4, Sf3b3, Exosc6, Glg1, Rfwd3, Fa2h, Znrf1, Bcar1, Mon1b, Wwox, Gan, Cdh13, Kcng4, Gm45747,
Meak7, 6430548M08Rik, ENSMUSG00000104484, Gm26784, Gm37497, Zfpm1, Rnf166, Ctu2, Piezo1, A530010L16Rik, Gm45743, Spg7, Rpl13, ENSMUSG00000064450, Spata2l, Trim67, Fsaf1, Gnpat, Ntpcr, Gm26397, Tomm20, Pard3, Nrp1, Mir1903, Itgb1,
Dcun1d5, Dync2h1, Cfap300, Cwc15, Kdm4d, ENSMUSG00000111198, ENSMUSG00000111085, Mre11a, Ankrd49, Taf1d, ENSMUSG00000111508, Gm7769, Dnmt1, S1pr2, Qtrt1, Gm16853, AB124611, Plppr2, Prkcsh, Odad3, Elof1, ENSMUSG00000111856, Zfp872, Zfp809, Zfp599,
Gm39307, Matcap2, Bmper, Nfrkb, Gm32171, Gm47775, Gm47785, Kirrel3, Srpra, Foxred1, Rpusd4, Sir2l1, Gm25630, Chek1, ENSMUSG00000093721, Slc37a2, Gm48081, Ccdc15, Hspa8, Gm48710, ENSMUSG00000111462, ENSMUSG00000110981, ENSMUSG00000096114, Pou2f3, Gm36799,
Nectin1, Gm30373, ENSMUSG00000111415, C1qtnf5, Rps25, Trappc4, Bcl9l, Tmem25, Gm48702, Mpzl2, Mpzl3, Gm48840, Bud13, ENSMUSG00000111669, Usp28, Ttc12, Pts, Gm47077, Il18, Alg9, Ppp2r1b, Gm25558, Sik2, Hoatz, Mir34b,
Mir34c, Arhgap20, Rdx, Zc3h12c, Ddx10, 4930550C14Rik, Gldn, Cib2, Gm47887, Gm5917, Scaper, Gm7435, Snx33, Imp3, Snupn, Prmt2ip, Ppcdc, Scamp2, Cyp1a1, Arid3b, Stoml1, Neo1, Adpgk, Celf6, Parp6,
Gm20275, Uaca, Tle3, ENSMUSG00000074256, Gm34424, Fem1b, Cln6, 2300009A05Rik, Gm16759, Rpl4, Zwilch, Dis3l, Dpp8, Pdcd7, Pif1, Rbpms2, Tln2, M5C1000I18Rik, C2cd4b, Bnip2, Gm28731, Rnf111, Adam10, Polr2m, Myzap,
Rfx7, 4930509E16Rik, Nedd4, Gm48677, Tmod3, Lrrc1, ENSMUSG00000099094, Gsta13, Ooep, LOC118567730, Cd109, Cdc50a, 4930429F24Rik, Senp6, Myo6, Lca5, Ttk, Tpbg, ENSMUSG00000056031, Rwdd2a, Pgm3, Tbx18, Gm16262, Trpc1, Pik3cb,
Cep70, Gm38327, Gm28586, Msl2, Ephb1, Gm17950, Slco2a1, Topbp1, ENSMUSG00000100346, Abhd14a, Gpr62, ENSMUSG00000118396, Dcaf1, Tmem115, Hyal2, Gm9917, Hyal1, Hyal3, Ifrd2, Gm16343, ENSMUSG00000102324, Camkv, Gm37974, Gmppb, Rnf123,
Usp19, Qars1, Tmem89, Shisa5, Nme6, ENSMUSG00000070282, Mir7089, Scap, Kif9, Klhl18, Ccdc12, Als2cl, Tmie, Lrrfip2, Dclk3, Ubp1, Cmtm6, Rbms3, ENSMUSG00000097240, Xylb, Scn5a, Csrnp1, ENSMUSG00000111639, Xirp1, Rpsa,
Gm17157, Ulk4, ENSMUSG00000110863, Vipr1, Lyzl4, Ss18l2, Pomgnt2, ENSMUSG00000111873, Ano10, Gm26797, Gm35454, Gm47131, Zfp445, Tmem42, Gm9856, Gm49323, Gm47159, Limd1, Sacm1l, Flicr, Ppp1r3f, Plp2, Pqbp1, Timm17b, Rpgr,
Atp6ap2, AA414768, Cask, Gm14636, Jade3, Ndufb11, Rbm10, Uba1, Mir5617, Il13ra1, Slc25a5, Rhox7-ps2, Xiap, Ocrl, Zfp280c, Mbnl3, Slc9a6, Fhl1, Atp11c, Fmr1, ENSMUSG00000098736, Hmgb3, Vma21, Mir2137, Idh3g,
Ssr4, Naa10, Atp6ap1, Ikbkg, Fam3a, Mpp1, Tmem47, ENSMUSG00000083114, Zfx, Klhl15, Gm53011, Maged1, Arhgef9, ENSMUSG00000083789, Amer1, Msn, Yipf6, Stard8, Pja1, Igbp1, Gdpd2, ENSMUSG00000085314, Gm14902, Uprt, 5530601H04Rik,
Hdx, Cldn34c1, Diaph2, Pcdh19, Cstf2, Trmt2b, Timm8a1, Armcx4, B230119M05Rik, Tceal1, Morf4l2, Gm15009, Slc25a53, Tmem164, Ammecr1, Pak3, Alg13, Gm27191, Fam120c, A230072E10Rik, Gpr173, 3010001F23Rik, Mageh1, 9530051G07Rik, Sat1,
Prdx4, Ptchd1, Gm15156, Gm15172, Sms, Gm8644, Map7d2, Pdha1, Adgrg2, Phka2, ENSMUSG00000084598, Syap1, Gpm6b, Rab9, Gm1720, Arhgap6
